Organism: Rattus norvegicus
Source: Alliance of Genome Resources disease annotations
Evidence codes: IEA electronic annotation

Associated genes (1):
- Hikeshi (heat shock protein nuclear import factor hikeshi): implicated via orthology, IEA based on HIKESHI (Hsa)

Disease: hypomyelinating leukodystrophy 13
A hypomyelinating leukodystrophy characterized by autosomal recessive inheritance of infantile onset of delayed psychomotor development, axial hypotonia, and spasticity associated with delayed myelination and periventricular white matter abnormalities that has material basis in homozygous mutation in the C11ORF73 gene on chromosome 11q14.
Identifier: DOID:0060795
Synonyms: HIKESHI-RELATED CONDITION; HLD13
Parent terms: is a autosomal recessive disease; is a hypomyelinating leukodystrophy
